Organism: Rattus norvegicus
Source: miEAA, GO Annotations indirect mature

microRNAs (9):
rno-miR-351-5p, rno-miR-26b-5p, rno-miR-216a-5p, rno-miR-26a-5p, rno-miR-132-3p, rno-miR-21-3p, rno-miR-21-5p, rno-miR-212-3p, rno-miR-144-3p

microRNA set: dendritic spine morphogenesis (GO:0060997)
